Organism: Homo sapiens
Source: Harmonizome dataset DisGeNET Gene-Phenotype Associations
Set type: phenotype
Association: gene-phenotype associations curated from genetic association studies
Measurement: genetic association by data aggregation from genome-wide association and other genetic association studies

Genes (15):
POMT2, RAC1, PI4KA, LARGE1, POMGNT1, FKTN, RXYLT1, THOC2, GPSM2, BLTP1, FKRP, COG1, LAMA1, B3GALNT2, POMT1

Set: Cerebellar Dysplasia
The presence of developmental dysplasia of the cerebellum. (Human Phenotype Ontology, HP_0007033)
Link: https://www.disgenet.org/browser/0/1/0/C3278322
